ER-associated misfolded protein catabolic process (GO:0071712)
Danio rerio, FishEnrichr library GO Biological Process 2018

Set type: genes annotated to a Gene Ontology biological process

Genes (10):
sdf2, uggt2, vcp, bag6l, rnf5, pomt2, uggt1, zgc:136908, sdf2l1, rnf185
